WP520 G13 Signaling Pathway
Rattus norvegicus, miEAA, miRWalk Pathways mature

microRNAs (4):
rno-miR-384-5p, rno-miR-494-3p, rno-miR-1-3p, rno-miR-134-5p
